GRHL2 (grainyhead like transcription factor 2)
Homo sapiens, ChEA3 tissue library, skin

Content: genes co-expressed with the factor in samples of this tissue

Co-expressed genes (300):
BCL11B, KLF5, GRIP1, TET3, FGFR2, FAM135A, ABLIM1, NMNAT3, PERP, PPP1R14C, LRRC1, P2RY1, MAL2, PLEKHA1, MPP7, LRATD1, NEBL, PDCD4, RMND5A, SH3RF2, ETV3, TPRG1, AADACL2, DOCK9, TUFT1,
GPBP1L1, NECTIN4, ARHGEF35, HIPK1, PROM2, PLEKHF2, AFTPH, CLINT1, NIPAL1, FBXW7, CD9, BCL11A, NAB1, GATM, ITM2B, SLC28A3, OTUD7A, HOMER2, PPP4R3A, DLG2, KIF21A, PARD6G, ZNF273, OTUD1, VPS36,
CTNNBIP1, CLEC2A, CLDN8, MAF, EGR3, NPNT, STK24, PRRG4, ARAP2, IQANK1, ID4, EPPK1, RAB6A, RNF149, AFF1, CD1A, RAB3D, NFIB, YTHDC1, GATA3, DLG5, ENDOU, SH3BP2, PCMTD1, RAB10,
BPIFC, GAN, GCH1, HAL, PIK3C2B, BTC, CCDC6, XK, GLTP, SIAH1, NDFIP2, CLPX, TIAM1, RAB14, AQP3, MAP3K1, CLCN3, TANC1, ANO1, TTC22, BCL6, AC025335.1, HOOK1, H3-3A, KRT77,
NAP1L2, NPY1R, SULT1E1, PPM1L, MAFB, FOXQ1, KMT2E, SLC15A1, HLF, AXIN2, IL20RA, SLC22A3, PANK1, TMPRSS11GP, PHYHIPL, UBE4B, BTBD16, MFSD6, RP11-569G9.7, MBTD1, CPEB2, CD1E, MKRN1, CDC50B, TSPAN13,
SLC49A4, LGALSL, CPEB3, KLF8, PDZD2, MPZL3, CSTA, SLC22A5, NMU, DAAM1, EXOC6B, TFAP2C, IL33, LSM14A, AUTS2, ANKRD46, DAPL1, RNF144B, MYO6, RORA, GIPC2, FOSL2, NCCRP1, ZNRF2, ELOVL7,
DSG1, ZNF711, FEM1B, L3MBTL4, SLC19A2, RP11-35D5.4, BRWD3, MAP4K5, CMIP, GNAI1, DSC3, CH507-9B2.9, PLA2G4D, KIAA1671, KLRF2, BMP7, MAST4, YPEL2, SERPINB13, SH3D19, LRRC8B, XG, GALNT1, PPP1R2, CA13,
RETREG1, TNFRSF19, VANGL2, CCDC152, MUC15, PPM1B, LDLRAD3, RP11-452N17.1, RAB11FIP1, UNC5CL, ABI1, HECA, C11orf71, SPOPL, ADTRP, KLF11, ZBTB43, ARL5A, KIF13A, CLIP1, POLR2M, KLF3, OARD1, ITPRID2, CLDND1,
RAB11A, P2RY14, NPTN, LRIT2, SHTN1, CYP4X1, FHIP1A, TJP1, MRFAP1L1, TRIT1, PCF11, SH3YL1, RAB1A, TMEM168, IFNLR1, LCE5A, CNOT6, GLCCI1, SORD, ZC2HC1A, HOPX, CDC37L1, TRA2A, PCDHB4, DEFB1,
USP6, NHLH2, BARX2, MRTFB, GJA1, C1orf210, SPRY1, RERGL, OR7E28P, MBOAT2, WIF1, LONRF1, TUSC1, EMP2, TC2N, CLEC5A, CDX4, YTHDF1, ZBTB18, EMB, SCEL, LPAR5, C5orf46, PCYT1A, TNFRSF13C,
EGLN1, YTHDC2, ATAD2B, CNTNAP3B, PREPL, KDM2B, SDR42E1, FZD6, AP1AR, H3-3B, RIOX2, STON2, RALA, REEP1, MYB, HNRNPA1P33, RTN1, IPMK, ZFAND6, CTD-2287O16.1, ANGPTL5, GLB1L3, IL22RA2, WNT16, YTHDF2,
MTMR1, FAM13C, OCLN, FOXO1, CLDN16, AK4, KCNJ1, N4BP2L1, SRSF2, MREG, KLK1, ISOC1, C21orf91, NCOA2, REST, SPAG16, GSDMA, ELMOD1, SLC31A2, CAPNS2, SS18L1, EXPH5, CD2AP, TMEM9B, ITM2A
